12873975-Table2b
Homo sapiens, Harmonizome dataset GeneSigDB Published Gene Signatures

Study: PMID:12873975
Link: http://genesigdb.org/genesigdb/signaturedetail.jsp?signatureId=12873975-Table2b
Set type: PubMedID
Association: gene-PubMedID associations by PubMedID of publication reporting gene signature
Measurement: association by data aggregation

Genes (15):
- CRCT1 (cysteine rich C-terminal 1)
- CSTB (cystatin B)
- DUSP5 (dual specificity phosphatase 5)
- ECM1 (extracellular matrix protein 1)
- EGR1 (early growth response 1)
- FOSL1 (FOS like 1, AP-1 transcription factor subunit)
- HEMGN (hemogen)
- HPGD (15-hydroxyprostaglandin dehydrogenase)
- KLK13 (kallikrein related peptidase 13)
- S100A9 (S100 calcium binding protein A9)
- SLURP1 (secreted LY6/PLAUR domain containing 1)
- SPINK5 (serine peptidase inhibitor Kazal type 5)
- SPRR1A (small proline rich protein 1A)
- TGM3 (transglutaminase 3)
- UPK1A (uroplakin 1A)
